# CDX2 (caudal type homeobox 2) (part 2 of 6)

Organism: Homo sapiens
Source: GTRD 20.06
Method: at least one ChIP-seq meta-cluster of the factor in the promoter, -1000 to +100 bp from the transcription start site

Bound genes, continued:
CDCA7, CDCA7L, CDH1, CDH10, CDH12, CDH13-AS2, CDH16, CDH17, CDH19, CDH20, CDH26, CDH3, CDH5, CDH6, CDH8, CDHR2, CDHR3, CDHR4, CDHR5, CDIN1, CDIP1, CDIPT, CDIPTOSP, CDK1, CDK11A,
CDK11B, CDK12, CDK13, CDK16, CDK17, CDK19, CDK4, CDK4P1, CDK5, CDK5RAP1, CDK5RAP2, CDK5RAP3, CDK6, CDK7, CDK8, CDK9, CDKAL1, CDKL2, CDKL3, CDKL4, CDKN1A, CDKN1B, CDKN2A, CDKN2AIP, CDKN2B,
CDKN2B-AS1, CDKN2C, CDKN2D, CDKN3, CDNF, CDON, CDPF1, CDR1, CDR2, CDR2-DT, CDRT15P3, CDRT4, CDRT7, CDRT8, CDS1, CDS2, CDV3, CDX2, CDYL, CDYL-AS1, CDYL2, CEACAM1, CEACAM18, CEACAM20, CEACAM6,
CEBPA, CEBPA-DT, CEBPB, CEBPB-AS1, CEBPG, CEBPZ, CEBPZOS, CECR3, CELF1, CELF2, CELF6, CELSR1, CELSR3, CEMP1, CENATAC, CENPB, CENPBD1P, CENPC, CENPE, CENPF, CENPH, CENPK, CENPL, CENPM, CENPO,
CENPP, CENPQ, CENPS, CENPS-CORT, CENPT, CENPU, CEP104, CEP112, CEP120, CEP126, CEP128, CEP131, CEP135, CEP15, CEP152, CEP162, CEP170, CEP19, CEP192, CEP20, CEP250, CEP290, CEP295, CEP350, CEP41,
CEP43, CEP44, CEP57, CEP57L1, CEP63, CEP68, CEP70, CEP72, CEP76, CEP83, CEP83-DT, CEP85, CEP85L, CEP89, CEP95, CEP97, CEPT1, CERK, CERKL, CERS4, CERS6, CERS6-AS1, CERT1, CES1, CES2,
CES3, CES5A, CETN2, CETN3, CETN3-AS1, CFAP100, CFAP157, CFAP184, CFAP20, CFAP206, CFAP20DC-AS1, CFAP210, CFAP251, CFAP263, CFAP276, CFAP298, CFAP298-TCP10L, CFAP299, CFAP36, CFAP410, CFAP418, CFAP43, CFAP44, CFAP45, CFAP46,
CFAP47, CFAP52, CFAP57, CFAP61, CFAP65, CFAP68, CFAP69, CFAP70, CFAP73, CFAP91, CFAP96, CFAP99, CFB, CFD, CFDP1, CFH, CFHR1, CFL1, CFL1P1, CFL2, CFLAR, CFLAR-AS1, CFTR, CGGBP1, CGN,
CGREF1, CGRRF1, CHAC1, CHAF1A, CHAMP1, CHCHD10, CHCHD2, CHCHD3, CHCHD4, CHCHD5, CHCHD6, CHCHD7, CHD1, CHD1L, CHD2, CHD3, CHD6, CHD8, CHD9, CHDH, CHEK1, CHEK2, CHERP, CHFR, CHGB,
CHI3L2, CHIC2, CHID1, CHILL1, CHIT1, CHKA, CHKB, CHKB-CPT1B, CHKB-DT, CHL1-AS1, CHML, CHMP1A, CHMP1B, CHMP2A, CHMP2B, CHMP4A, CHMP4B, CHMP4C, CHMP5, CHMP6, CHMP7, CHN2, CHODL, CHP1, CHPF,
CHPT1, CHRAC1, CHRD, CHRM3, CHRM3-AS2, CHRNA2, CHRNA7, CHRNB4, CHST10, CHST13, CHST5, CHSY1, CHSY3, CHTF8, CHTOP, CHUK, CHURC1, CHURC1-FNTB, CIAO1, CIAO2A, CIAO3, CIAPIN1, CIART, CIB1, CIB2,
CIB4, CIC, CIDEB, CIDEC, CIDECP1, CILK1, CIMAP3, CIMIP6, CIPC, CIRBP, CIRSR, CISD1, CISD2, CISH, CITED1, CITED2, CKAP2, CKAP2-DT, CKAP2L, CKAP4, CKAP5, CKLF, CKLF-CMTM1, CKMT2-AS1, CKS1B,
CKS2, CLASP1, CLASP2, CLCA2, CLCC1, CLCF1, CLCN3, CLCN5, CLCN6, CLCN7, CLDN12, CLDN14, CLDN14-AS1, CLDN15, CLDN17, CLDN23, CLDN3, CLDN4, CLDN6, CLDN7, CLDND1, CLEC16A, CLEC1B, CLEC2A, CLEC4OP,
CLHC1, CLIC1, CLIC5, CLINT1, CLIP1, CLIP4, CLK1, CLK2, CLK3, CLK4, CLMB, CLN3, CLN5, CLN6, CLN8, CLN8-AS1, CLNK, CLNS1A, CLOCK, CLP1, CLPB, CLPTM1, CLPTM1L, CLPX, CLRN1,
CLRN3, CLSTN1, CLSTN3, CLTA, CLTB, CLTC, CLUH, CLUHP3, CLVS1, CLVS2, CLXN, CLYBL, CMAS, CMC1, CMC2, CMIP, CMPK2, CMTM6, CMTM8, CMTR2, CNBD2, CNBP, CNDP2, CNEP1R1, CNGA1,
CNGA4, CNIH1, CNIH2, CNIH3, CNIH4, CNKSR1, CNN2P6, CNN3, CNNM1, CNNM4, CNOT1, CNOT10, CNOT11, CNOT12, CNOT2, CNOT4, CNOT6L, CNOT7, CNOT8, CNOT9, CNPPD1, CNPY2, CNPY4, CNST, CNTD1,
CNTFR-AS1, CNTLN, CNTN1, CNTN4, CNTNAP2, CNTNAP3B, CNTRL, CNTROB, COA1, COA3, COA4, COA5, COA6, COA6-AS1, COA7, COA8, COBLL1, COCH-AS1, COG2, COG3, COG5, COG6, COG7, COG8, COIL,
COL11A2, COL12A1, COL14A1, COL16A1, COL17A1, COL24A1, COL25A1, COL27A1, COL28A1, COL3A1, COL4A2, COL6A3, COL6A4P1, COL6A5, COL7A1, COL9A3, COLEC10, COLGALT1, COMMD1, COMMD10, COMMD2, COMMD3, COMMD3-BMI1, COMMD4, COMMD5,
COMMD6, COMMD8, COMMD9, COMT, COMTD1, COP1, COPB1, COPB2, COPB2-DT, COPE, COPG1, COPG2, COPS2, COPS3, COPS4, COPS5, COPS7A, COPS7B, COPS8, COPS8-DT, COPZ1, COQ10A, COQ10B, COQ2, COQ3,
COQ4, COQ5, COQ6, COQ7, COQ7-DT, COQ8A, COQ8B, COQ9, CORO1C, CORO2A, CORO7, CORO7-PAM16, COSMOC, COTL1, COX10, COX10-DT, COX11, COX14, COX15, COX16, COX17, COX18, COX19, COX20, COX4I1,
COX5A, COX5B, COX6A1, COX6A1P6, COX6A2, COX6C, COX6CP7, COX7A2, COX7A2L, COX7B2, COX7C, COX8A, COX8CP1, COXFA4, CP, CPA2, CPAMD8, CPAP, CPB1, CPB2-AS1, CPD, CPE, CPEB2, CPEB2-DT, CPEB3,
CPEB4, CPED1, CPLANE1, CPLANE2, CPNE1, CPNE4, CPNE6, CPOX, CPQ, CPS1, CPSF1, CPSF2, CPSF3, CPSF4, CPSF4L, CPSF7, CPT2, CPVL, CPXM2, CRACD, CRACDL, CRACR2B, CRADD, CRADD-AS1, CRAMP1,
CRAT, CRAT37, CRBN, CRCP, CREB1, CREB3, CREB3L2, CREB5, CREBBP, CREBL2, CREBRF, CREM, CRIM1, CRIM1-DT, CRIP1, CRIP2, CRIPT, CRIPTO, CRK, CRKL, CRLF3, CRLS1, CRNKL1, CROCC, CROCCP2,
CROT, CRPPA, CRTAP, CRTC2, CRTC3, CRY1, CRYBB2P1, CRYBG1, CRYBG1-AS1, CRYBG2, CRYGC, CRYGS, CRYM, CRYZ, CRYZL1, CRYZL2P, CRYZL2P-SEC16B, CS, CSAD, CSDE1, CSE1L, CSE1L-DT, CSGALNACT1, CSGALNACT1-AS1, CSGALNACT2,
CSGALNACT2-DT, CSK, CSKMT, CSMD2, CSMD3, CSN1S2AP, CSNK1A1, CSNK1A1P1, CSNK1D, CSNK1E, CSNK1G1, CSNK1G2, CSNK1G3, CSNK2A1, CSNK2B, CSPP1, CSRNP1, CSRNP2, CSRNP3, CSRP1, CSRP1-AS1, CST5, CSTB, CSTF1, CSTF2T,
CSTF3, CSTF3-DT, CSTPP1, CT55, CT66, CT75, CTAGE1, CTAGE15, CTAGE16P, CTB-30L5.1, CTBP1, CTBP1-DT, CTBP2, CTCF, CTDNEP1, CTDP1, CTDSP1, CTDSP2, CTDSPL, CTH, CTIF, CTNNA1, CTNNA1-AS1, CTNNA2, CTNNA3,
CTNNB1, CTNNBIP1, CTNNBL1, CTNND1, CTNS, CTPS1, CTR9, CTSA, CTSB, CTSC, CTSD, CTSE, CTSG, CTSH, CTSO, CTSV, CTSZ, CTTNBP2, CTTNBP2NL, CTU1, CTU2, CTXN3, CU104787.1, CUBN, CUEDC1,
CUEDC2, CUL1, CUL2, CUL3, CUL4A, CUL4B, CUL5, CUL7, CUTA, CUTC, CUX1, CWC15, CWC22, CWC25, CWC27, CWF19L1, CWF19L2, CXADR, CXCL11, CXCL14, CXCL16, CXCL17, CXCL2, CXCL3, CXCL5,
CXCL6, CXCL8, CXCL9, CXorf38, CXorf58, CXXC1, CXXC4, CYB561, CYB561A3, CYB561D1, CYB561D2, CYB5A, CYB5B, CYB5D1, CYB5D2, CYB5R1, CYB5R2, CYB5R4, CYB5R5, CYBRD1, CYCS, CYLD, CYMP, CYP17A1, CYP20A1,
CYP27A1, CYP2B6, CYP2B7P, CYP2C18, CYP2C19, CYP2C58P, CYP2C8, CYP2C9, CYP2D6, CYP2E1, CYP2J2, CYP2R1, CYP2S1, CYP2W1, CYP39A1, CYP3A4, CYP3A5, CYP3A51P, CYP4B1, CYP4F11, CYP4F12, CYP4F3, CYP4F8, CYP4V2, CYP4Z1,
CYP51A1, CYP51A1-AS1, CYREN, CYSTM1, CYTH1, CYTH3, CYTIP, CZIB, CZIB-DT, DAAM1, DAB1, DAB2, DAB2IP, DACT1, DACT3, DACT3-AS1, DAD1, DAG1, DAGLA, DAGLB, DALRD3, DANCR, DAPK1, DAPK2, DAPK3,
DAPL1, DAPP1, DARS1, DARS1-AS1, DARS2, DAXX, DAZAP1, DBF4, DBI, DBIL5P, DBNL, DBR1, DBT, DCAF1, DCAF11, DCAF12, DCAF13, DCAF15, DCAF16, DCAF17, DCAF6, DCAF7, DCAF8, DCAF8-DT, DCAKD,
DCBLD1, DCBLD2, DCDC1, DCHS2, DCLRE1A, DCLRE1B, DCLRE1C, DCN, DCP1A, DCP1B, DCP2, DCPH1, DCTN1, DCTN2, DCTN3, DCTN4, DCTN5, DCTN6, DCTN6-DT, DCTPP1, DCUN1D3, DCUN1D4, DCUN1D5, DCXR, DCXR-DT,
DDA1, DDAH1, DDB1, DDB2, DDC, DDC-AS1, DDHD2, DDI2, DDIAS, DDIT3, DDIT4, DDIT4-AS1, DDOST, DDR1, DDRGK1, DDX1, DDX10, DDX11, DDX11-AS1, DDX11L10, DDX18, DDX19A, DDX19A-DT, DDX19B, DDX20,
DDX21, DDX23, DDX24, DDX27, DDX28, DDX39A, DDX39B, DDX39B-AS1, DDX3X, DDX41, DDX42, DDX43P3, DDX46, DDX47, DDX49, DDX5, DDX50, DDX51, DDX52, DDX54, DDX55, DDX59, DDX59-AS1, DDX6, DDX60L,
DEAF1, DECR1, DECR2, DEDD, DEDD2, DEF6, DEF8, DEFB1, DEFB109B, DEFB113, DEGS1, DEGS2, DEK, DELE1, DELEC1, DENND10, DENND1A, DENND1B, DENND2B, DENND2D, DENND3, DENND3-AS1, DENND4A, DENND4B, DENND4C,
DENND5B, DENND5B-AS1, DENND6A, DENND6A-DT, DENND6B, DENR, DEPDC1, DEPDC1B, DEPDC4, DEPDC5, DEPDC7, DEPP1, DEPTOR, DERA, DERL3, DESI1, DESI2, DET1, DEUP1, DEXI, DFFA, DFFBP1, DGAT1, DGAT2, DGAT2-DT,
DGCR6L, DGCR8, DGKA, DGKB, DGKD, DGKE, DGKH, DGKI, DGKZ, DGLUCY, DGUOK, DGUOK-AS1, DHDDS, DHDH, DHFR, DHFR2, DHPS, DHRS1, DHRS11, DHRS12, DHRS13, DHRS2, DHRS3, DHRS4-AS1, DHRS4L1,
DHRS4L2, DHRS7, DHRS7B, DHRS9, DHTKD1, DHX15, DHX16, DHX29, DHX30, DHX32, DHX33, DHX35, DHX36, DHX37, DHX38, DHX40, DHX57, DHX8, DHX9, DIABLO, DIAPH1, DIAPH1-AS1, DIAPH2, DIAPH2-AS1, DIAPH3,
DIAPH3-AS1, DICER1, DIDO1, DIMT1, DIO2, DIP2A, DIP2B, DIP2C, DIP2C-AS1, DIPK2A, DIRAS2, DIS3, DIS3L, DIS3L-AS1, DIS3L2, DISC1, DISP2, DIXDC1, DKK1, DKK2, DKK3, DKK4, DLAT, DLC1, DLD,
DLEU2, DLG1, DLG2, DLG4, DLG5, DLGAP1, DLGAP1-AS6, DLGAP2, DLGAP4, DLGAP4-AS1, DLGAP5, DLL3, DLST, DLX1, DLX4, DLX6, DMAC2, DMAC2L, DMAP1, DMGDH, DMKN, DMP1, DMTF1, DMTF1-AS1, DMTN,
DMXL1, DMXL2, DNAAF1, DNAAF10, DNAAF11, DNAAF19, DNAAF2, DNAAF3, DNAAF5, DNAAF8, DNAH11, DNAH12, DNAH14, DNAH2, DNAH5, DNAH6, DNAH7, DNAH8, DNAI1, DNAI3, DNAI4, DNAI7, DNAJA1, DNAJA2, DNAJA2-DT,
DNAJA3, DNAJA4, DNAJA4-DT, DNAJB1, DNAJB11, DNAJB12, DNAJB14, DNAJB2, DNAJB4, DNAJB5, DNAJB5-DT, DNAJB6, DNAJB9, DNAJC10, DNAJC11, DNAJC14, DNAJC15, DNAJC16, DNAJC17, DNAJC18, DNAJC19, DNAJC2, DNAJC24, DNAJC25, DNAJC25-GNG10,
DNAJC27, DNAJC27-AS1, DNAJC28, DNAJC3-DT, DNAJC30, DNAJC4, DNAJC5, DNAJC7, DNAJC8, DNAJC9, DNAJC9-AS1, DNASE1, DNASE2B, DNM1L, DNM2, DNMBP, DNMBP-AS1, DNMT1, DNMT3A, DNMT3B, DNPEP, DNPEP-AS1, DNPH1, DNTTIP1, DNTTIP2,
DOCK11, DOCK4, DOCK5, DOCK7, DOCK7-DT, DOCK8, DOCK9, DOK4, DOK7, DOLK, DOLPP1, DONSON, DOP1A, DOP1B, DORIP1, DOT1L, DPAGT1, DPCD, DPEP1, DPF1, DPF3, DPH1, DPH3, DPH5, DPH6,
DPH6-DT, DPH7, DPM1, DPM2, DPM3, DPP3, DPP4, DPP7, DPP8, DPP9, DPPA2, DPPA3P12, DPRXP6, DPY19L2P1, DPY19L3, DPY19L3-DT, DPY19L4, DPY30, DPYD, DPYD-AS2, DPYSL2, DPYSL3, DR1, DRAM1-AS1, DRAM2,
DRAP1, DRC3, DRC4, DRC7, DRC9, DRG1, DRG2, DRGX, DROSHA, DSC1, DSC2, DSC3, DSCAML1, DSCC1, DSE, DSEL-AS1, DSG1-AS1, DSN1, DSP, DSP-AS1, DSPP, DST, DSTN, DSTYK, DTD1,
DTL, DTNA, DTNB, DTWD1, DTWD2, DTX3L, DTX4, DTYMK, DUS1L, DUS2, DUS3L, DUS4L, DUSP1, DUSP10, DUSP11, DUSP12, DUSP16, DUSP18, DUSP19, DUSP2, DUSP21, DUSP22, DUSP23, DUSP28, DUSP3,
DUSP4, DUSP5, DUSP6, DUSP7, DUT, DUX4L17, DUXA, DUXAP11, DVL2, DXO, DYM, DYNC1I1, DYNC1I2, DYNC1LI1, DYNC2H1, DYNC2I1, DYNC2I2, DYNC2LI1, DYNLL1, DYNLRB1, DYNLRB2, DYNLT1, DYNLT2, DYNLT2B, DYNLT3,
DYNLT4, DYRK1A, DYRK2, DYRK3, DYRK3-AS1, DYRK4, DZANK1, DZIP1, DZIP1L, E2F3, E2F4, E2F5, E2F6, E2F7, E4F1, EAPP, EARS2, EBAG9, EBAG9P1, EBLN3P, EBNA1BP2, EBPL, ECD, ECE1, ECE2,
ECH1, ECHDC1, ECHS1, ECI2, ECI2-DT, ECM2, ECPAS, ECSIT, ECT2, EDC3, EDC4, EDEM1, EDEM2, EDEM3, EDF1, EDN1, EDN2, EDN3, EDRF1, EDRF1-DT, EEA1, EED, EEF1A1, EEF1A1P17, EEF1A1P23,
EEF1A1P31, EEF1A1P35, EEF1A2, EEF1AKMT1, EEF1AKMT2, EEF1AKMT3, EEF1B2, EEF1D, EEF1E1, EEF2K, EEF2KMT, EEFSEC, EEPD1, EFCAB11, EFCAB13, EFCAB14, EFCAB3, EFCAB5, EFCAB6, EFCAB6-DT, EFCAB7, EFEMP2, EFHB, EFHC1, EFHC2,
EFHD2, EFL1, EFNA1, EFNA3, EFNA5, EFNB1, EFNB2, EFR3A, EFR3B, EFTUD2, EGF, EGFL7, EGFR, EGLN2, EGLN3, EGOT, EGR1, EGR2, EHBP1, EHBP1L1, EHD1, EHD4, EHF, EHHADH, EHMT1,
EHMT2, EI24, EID2B, EID3, EIF1, EIF1AD, EIF1AX, EIF1B, EIF2A, EIF2AK1, EIF2AK2, EIF2AK3, EIF2AK3-DT, EIF2AK4, EIF2B1, EIF2B2, EIF2B3, EIF2B4, EIF2B5, EIF2D, EIF2S1, EIF2S2, EIF3A, EIF3B, EIF3D,
EIF3E, EIF3F, EIF3I, EIF3J, EIF3J-DT, EIF3K, EIF3L, EIF3M, EIF4A1, EIF4A2, EIF4A3, EIF4B, EIF4BP8, EIF4E, EIF4E2, EIF4EBP2, EIF4EBP3, EIF4ENIF1, EIF4G1, EIF4G2, EIF4H, EIF5, EIF5A, EIF5A2, EIF5B,
EIPR1, ELAC2, ELAPOR1, ELAPOR2, ELAVL1, ELAVL2, ELAVL4, ELF1, ELF2, ELF3, ELK1, ELK4, ELL, ELL2, ELL3, ELMO1, ELMO2, ELMO3, ELMOD2, ELMOD3, ELOA, ELOA-AS1, ELOBP4, ELOC, ELOVL1,
ELOVL3, ELOVL5, ELOVL7, ELP1, ELP2, ELP3, ELP5, ELP6, EMB, EMC1, EMC1-AS1, EMC10, EMC2, EMC3, EMC4, EMC6, EMC7, EMC8, EMC9, EMD, EME1, EME2, EMG1, EMG1-1, EMILIN2,
EML1, EML2, EML3, EML5, EML6, EMP1, EMSY, EMSY-DT, EMX1, EMX2, EMX2OS, ENAH, ENAM, ENC1, ENDOG, ENDOV, ENKUR, ENO1, ENO1-AS1, ENO3, ENO4, ENOPH1, ENOSF1, ENPP3, ENPP7,
ENSA, ENSG00000004866, ENSG00000064489, ENSG00000100101, ENSG00000105793, ENSG00000111671, ENSG00000111780, ENSG00000111850, ENSG00000115239, ENSG00000116957, ENSG00000119812, ENSG00000120341, ENSG00000120709, ENSG00000126861, ENSG00000130703, ENSG00000133961, ENSG00000139323, ENSG00000140650, ENSG00000141858, ENSG00000141979, ENSG00000144455, ENSG00000144785, ENSG00000145075, ENSG00000145391, ENSG00000146147,
ENSG00000146521, ENSG00000150076, ENSG00000151327, ENSG00000151611, ENSG00000152926, ENSG00000156273, ENSG00000158169, ENSG00000158747, ENSG00000159216, ENSG00000163156, ENSG00000163602, ENSG00000164053, ENSG00000164393, ENSG00000166104, ENSG00000166272, ENSG00000166848, ENSG00000167774, ENSG00000167807, ENSG00000168852, ENSG00000169084, ENSG00000169093, ENSG00000169253, ENSG00000170919, ENSG00000171570, ENSG00000172974,
ENSG00000173954, ENSG00000174403, ENSG00000174840, ENSG00000176124, ENSG00000176183, ENSG00000176700, ENSG00000176752, ENSG00000177337, ENSG00000177803, ENSG00000177822, ENSG00000178636, ENSG00000178882, ENSG00000179038, ENSG00000179082, ENSG00000179141, ENSG00000179362, ENSG00000180071, ENSG00000180385, ENSG00000181135, ENSG00000181222, ENSG00000182257, ENSG00000182621, ENSG00000182912, ENSG00000183674, ENSG00000184188,
ENSG00000184220, ENSG00000184423, ENSG00000185168, ENSG00000185641, ENSG00000186047, ENSG00000186184, ENSG00000186301, ENSG00000186448, ENSG00000186493, ENSG00000186854, ENSG00000187534, ENSG00000187536, ENSG00000188002, ENSG00000188185, ENSG00000188365, ENSG00000188831, ENSG00000188850, ENSG00000196096, ENSG00000196295, ENSG00000196605, ENSG00000196656, ENSG00000196661, ENSG00000196741, ENSG00000196826, ENSG00000197099,
ENSG00000197182, ENSG00000197214, ENSG00000197445, ENSG00000197536, ENSG00000197912, ENSG00000197943, ENSG00000197991, ENSG00000198106, ENSG00000198526, ENSG00000198788, ENSG00000198948, ENSG00000200084, ENSG00000200475, ENSG00000201533, ENSG00000202099, ENSG00000203321, ENSG00000203414, ENSG00000203441, ENSG00000203546, ENSG00000203709, ENSG00000203761, ENSG00000203804, ENSG00000204055, ENSG00000204060, ENSG00000204293,
ENSG00000204422, ENSG00000204685, ENSG00000204860, ENSG00000205018, ENSG00000205361, ENSG00000205414, ENSG00000205464, ENSG00000205534, ENSG00000205622, ENSG00000205682, ENSG00000205716, ENSG00000205754, ENSG00000205794, ENSG00000206120, ENSG00000206828, ENSG00000207922, ENSG00000212127, ENSG00000212769, ENSG00000212829, ENSG00000213014, ENSG00000213076, ENSG00000213117, ENSG00000213160, ENSG00000213170, ENSG00000213187,
ENSG00000213204, ENSG00000213310, ENSG00000213368, ENSG00000213430, ENSG00000213498, ENSG00000213540, ENSG00000213594, ENSG00000213642, ENSG00000213655, ENSG00000213755, ENSG00000213790, ENSG00000213888, ENSG00000213904, ENSG00000214009, ENSG00000214106, ENSG00000214111, ENSG00000214121, ENSG00000214204, ENSG00000214347, ENSG00000214439, ENSG00000214546, ENSG00000214559, ENSG00000214581, ENSG00000214646, ENSG00000214669,
ENSG00000214796, ENSG00000214900, ENSG00000215006, ENSG00000215067, ENSG00000215096, ENSG00000215127, ENSG00000215154, ENSG00000215184, ENSG00000215237, ENSG00000215349, ENSG00000215380, ENSG00000215447, ENSG00000215452, ENSG00000215464, ENSG00000215477, ENSG00000215483, ENSG00000215878, ENSG00000215905, ENSG00000216331, ENSG00000216560, ENSG00000216621, ENSG00000216663, ENSG00000216721, ENSG00000216775, ENSG00000216938,
ENSG00000217195, ENSG00000217408, ENSG00000217776, ENSG00000218125, ENSG00000218173, ENSG00000218187, ENSG00000218274, ENSG00000218586, ENSG00000218617, ENSG00000218730, ENSG00000219993, ENSG00000220204, ENSG00000220412, ENSG00000220600, ENSG00000220695, ENSG00000220804, ENSG00000221042, ENSG00000221184, ENSG00000222386, ENSG00000223117, ENSG00000223403, ENSG00000223427, ENSG00000223436, ENSG00000223473, ENSG00000223475,
ENSG00000223508, ENSG00000223546, ENSG00000223635, ENSG00000223653, ENSG00000223704, ENSG00000223725, ENSG00000223734, ENSG00000223745, ENSG00000223797, ENSG00000223799, ENSG00000223838, ENSG00000223935, ENSG00000223946, ENSG00000223982, ENSG00000223984, ENSG00000224001, ENSG00000224007, ENSG00000224032, ENSG00000224043, ENSG00000224065, ENSG00000224086, ENSG00000224093, ENSG00000224136, ENSG00000224157, ENSG00000224167,
ENSG00000224260, ENSG00000224291, ENSG00000224321, ENSG00000224331, ENSG00000224358, ENSG00000224407, ENSG00000224415, ENSG00000224426, ENSG00000224436, ENSG00000224441, ENSG00000224460, ENSG00000224467, ENSG00000224471, ENSG00000224505, ENSG00000224579, ENSG00000224614, ENSG00000224616, ENSG00000224647, ENSG00000224664, ENSG00000224727, ENSG00000224978, ENSG00000225122, ENSG00000225138, ENSG00000225173, ENSG00000225205,
ENSG00000225221, ENSG00000225328, ENSG00000225329, ENSG00000225418, ENSG00000225421, ENSG00000225442, ENSG00000225475, ENSG00000225506, ENSG00000225551, ENSG00000225552, ENSG00000225664, ENSG00000225678, ENSG00000225689, ENSG00000225711, ENSG00000225712, ENSG00000225727, ENSG00000225741, ENSG00000225760, ENSG00000225795, ENSG00000225811, ENSG00000225813, ENSG00000225885, ENSG00000225931, ENSG00000225938, ENSG00000225940,
ENSG00000225969, ENSG00000225975, ENSG00000225981, ENSG00000226041, ENSG00000226067, ENSG00000226133, ENSG00000226142, ENSG00000226149, ENSG00000226200, ENSG00000226213, ENSG00000226229, ENSG00000226253, ENSG00000226324, ENSG00000226370, ENSG00000226386, ENSG00000226412, ENSG00000226419, ENSG00000226435, ENSG00000226441, ENSG00000226522, ENSG00000226580, ENSG00000226652, ENSG00000226658, ENSG00000226659, ENSG00000226666,
ENSG00000226702, ENSG00000226747, ENSG00000226819, ENSG00000226864, ENSG00000226912, ENSG00000226949, ENSG00000226968, ENSG00000226989, ENSG00000227014, ENSG00000227036, ENSG00000227038, ENSG00000227088, ENSG00000227110, ENSG00000227118, ENSG00000227227, ENSG00000227240, ENSG00000227242, ENSG00000227291, ENSG00000227295, ENSG00000227302, ENSG00000227398, ENSG00000227486, ENSG00000227492, ENSG00000227513, ENSG00000227540,
ENSG00000227543, ENSG00000227573, ENSG00000227586, ENSG00000227593, ENSG00000227634, ENSG00000227671, ENSG00000227702, ENSG00000227753, ENSG00000227775, ENSG00000227799, ENSG00000227803, ENSG00000227862, ENSG00000227910, ENSG00000227934, ENSG00000227946, ENSG00000227959, ENSG00000228015, ENSG00000228065, ENSG00000228144, ENSG00000228146, ENSG00000228175, ENSG00000228201, ENSG00000228215, ENSG00000228225, ENSG00000228238,
ENSG00000228242, ENSG00000228262, ENSG00000228265, ENSG00000228274, ENSG00000228288, ENSG00000228289, ENSG00000228291, ENSG00000228293, ENSG00000228322, ENSG00000228327, ENSG00000228350, ENSG00000228430, ENSG00000228432, ENSG00000228437, ENSG00000228453, ENSG00000228481, ENSG00000228507, ENSG00000228548, ENSG00000228620, ENSG00000228624, ENSG00000228737, ENSG00000228782, ENSG00000228791, ENSG00000228801, ENSG00000228816,
ENSG00000228903, ENSG00000228917, ENSG00000228956, ENSG00000229068, ENSG00000229088, ENSG00000229119, ENSG00000229143, ENSG00000229155, ENSG00000229167, ENSG00000229172, ENSG00000229190, ENSG00000229213, ENSG00000229246, ENSG00000229251, ENSG00000229303, ENSG00000229325, ENSG00000229360, ENSG00000229388, ENSG00000229389, ENSG00000229473, ENSG00000229486, ENSG00000229539, ENSG00000229609, ENSG00000229661, ENSG00000229666,
ENSG00000229694, ENSG00000229723, ENSG00000229759, ENSG00000229766, ENSG00000229834, ENSG00000229853, ENSG00000229862, ENSG00000229910, ENSG00000229917, ENSG00000229922, ENSG00000229931, ENSG00000229961, ENSG00000229976, ENSG00000229989, ENSG00000230021, ENSG00000230022, ENSG00000230051, ENSG00000230091, ENSG00000230118, ENSG00000230124, ENSG00000230185, ENSG00000230295, ENSG00000230365, ENSG00000230418, ENSG00000230434,
ENSG00000230438, ENSG00000230457, ENSG00000230530, ENSG00000230533, ENSG00000230571, ENSG00000230641, ENSG00000230647, ENSG00000230658, ENSG00000230710, ENSG00000230739, ENSG00000230789, ENSG00000230918, ENSG00000230955, ENSG00000230990, ENSG00000231070, ENSG00000231102, ENSG00000231124, ENSG00000231154, ENSG00000231169, ENSG00000231170, ENSG00000231188, ENSG00000231196, ENSG00000231236, ENSG00000231294, ENSG00000231304,
ENSG00000231409, ENSG00000231466, ENSG00000231504, ENSG00000231529, ENSG00000231549, ENSG00000231567, ENSG00000231711, ENSG00000231715, ENSG00000231750, ENSG00000231764, ENSG00000231770, ENSG00000231809, ENSG00000231840, ENSG00000231881, ENSG00000231905, ENSG00000231926, ENSG00000232022, ENSG00000232065, ENSG00000232096, ENSG00000232104, ENSG00000232218, ENSG00000232298, ENSG00000232342, ENSG00000232352, ENSG00000232455,
ENSG00000232465, ENSG00000232504, ENSG00000232532, ENSG00000232610, ENSG00000232624, ENSG00000232627, ENSG00000232630, ENSG00000232665, ENSG00000232668, ENSG00000232687, ENSG00000232702, ENSG00000232734, ENSG00000232756, ENSG00000232768, ENSG00000232830, ENSG00000232874, ENSG00000232885, ENSG00000232908, ENSG00000232912, ENSG00000232916, ENSG00000233008, ENSG00000233010, ENSG00000233038, ENSG00000233040, ENSG00000233047,
ENSG00000233073, ENSG00000233098, ENSG00000233108, ENSG00000233129, ENSG00000233243, ENSG00000233246, ENSG00000233255, ENSG00000233278, ENSG00000233383, ENSG00000233396, ENSG00000233410, ENSG00000233464, ENSG00000233476, ENSG00000233509, ENSG00000233516, ENSG00000233557, ENSG00000233565, ENSG00000233583, ENSG00000233664, ENSG00000233665, ENSG00000233673, ENSG00000233720, ENSG00000233730, ENSG00000233797, ENSG00000233806,
ENSG00000233825, ENSG00000233827, ENSG00000233846, ENSG00000233885, ENSG00000233937, ENSG00000233990, ENSG00000233996, ENSG00000234036, ENSG00000234061, ENSG00000234076, ENSG00000234091, ENSG00000234099, ENSG00000234142, ENSG00000234159, ENSG00000234322, ENSG00000234350, ENSG00000234352, ENSG00000234360, ENSG00000234388, ENSG00000234426, ENSG00000234509, ENSG00000234569, ENSG00000234624, ENSG00000234678, ENSG00000234690,
ENSG00000234692, ENSG00000234721, ENSG00000234724, ENSG00000234811, ENSG00000234816, ENSG00000234821, ENSG00000234835, ENSG00000234863, ENSG00000234896, ENSG00000234928, ENSG00000235008, ENSG00000235021, ENSG00000235036, ENSG00000235042, ENSG00000235050, ENSG00000235083, ENSG00000235084, ENSG00000235115, ENSG00000235159, ENSG00000235298, ENSG00000235316, ENSG00000235354, ENSG00000235357, ENSG00000235371, ENSG00000235382,
ENSG00000235494, ENSG00000235497, ENSG00000235501, ENSG00000235550, ENSG00000235645, ENSG00000235669, ENSG00000235738, ENSG00000235790, ENSG00000235818, ENSG00000235848, ENSG00000235857, ENSG00000235888, ENSG00000235929, ENSG00000235991, ENSG00000236018, ENSG00000236021, ENSG00000236053, ENSG00000236107, ENSG00000236153, ENSG00000236172, ENSG00000236176, ENSG00000236200, ENSG00000236269, ENSG00000236285, ENSG00000236318,
ENSG00000236352, ENSG00000236420, ENSG00000236476, ENSG00000236514, ENSG00000236612, ENSG00000236617, ENSG00000236636, ENSG00000236643, ENSG00000236648, ENSG00000236677, ENSG00000236751, ENSG00000236790, ENSG00000236807, ENSG00000236818, ENSG00000236944, ENSG00000236957, ENSG00000237004, ENSG00000237021, ENSG00000237074, ENSG00000237099, ENSG00000237163, ENSG00000237166, ENSG00000237234, ENSG00000237251, ENSG00000237298,
ENSG00000237301, ENSG00000237352, ENSG00000237382, ENSG00000237436, ENSG00000237490, ENSG00000237525, ENSG00000237529, ENSG00000237550, ENSG00000237553, ENSG00000237565, ENSG00000237601, ENSG00000237632, ENSG00000237704, ENSG00000237705, ENSG00000237728, ENSG00000237753, ENSG00000237849, ENSG00000237854, ENSG00000237940, ENSG00000237945, ENSG00000238045, ENSG00000238110, ENSG00000238164, ENSG00000238178, ENSG00000238215,
ENSG00000238221, ENSG00000238246, ENSG00000238287, ENSG00000238755, ENSG00000238842, ENSG00000239210, ENSG00000239265, ENSG00000239280, ENSG00000239408, ENSG00000239445, ENSG00000239519, ENSG00000239523, ENSG00000239622, ENSG00000239719, ENSG00000239828, ENSG00000239911, ENSG00000239941, ENSG00000239969, ENSG00000239985, ENSG00000240027, ENSG00000240050, ENSG00000240281, ENSG00000240373, ENSG00000240429, ENSG00000240520,
ENSG00000240793, ENSG00000240800, ENSG00000240875, ENSG00000241101, ENSG00000241114, ENSG00000241143, ENSG00000241146, ENSG00000241305, ENSG00000241358, ENSG00000241383, ENSG00000241397, ENSG00000241418, ENSG00000241607, ENSG00000241656, ENSG00000241738, ENSG00000241743, ENSG00000241879, ENSG00000241888, ENSG00000241932, ENSG00000241975, ENSG00000241991, ENSG00000242001, ENSG00000242178, ENSG00000242242, ENSG00000242246,
ENSG00000242296, ENSG00000242337, ENSG00000242366, ENSG00000242444, ENSG00000242531, ENSG00000242735, ENSG00000242797, ENSG00000243014, ENSG00000243024, ENSG00000243243, ENSG00000243300, ENSG00000243402, ENSG00000243440, ENSG00000243479, ENSG00000243498, ENSG00000243832, ENSG00000243877, ENSG00000244036, ENSG00000244086, ENSG00000244157, ENSG00000244158, ENSG00000244167, ENSG00000244199, ENSG00000244247, ENSG00000244265,
ENSG00000244295, ENSG00000244301, ENSG00000244480, ENSG00000244513, ENSG00000244560, ENSG00000244561, ENSG00000244573, ENSG00000244619, ENSG00000244879, ENSG00000245059, ENSG00000245281, ENSG00000245385, ENSG00000245526, ENSG00000245552, ENSG00000245750, ENSG00000245768, ENSG00000245904, ENSG00000245958, ENSG00000246250, ENSG00000246263, ENSG00000246323, ENSG00000246334, ENSG00000246448, ENSG00000246560, ENSG00000246877,
ENSG00000246982, ENSG00000247199, ENSG00000247324, ENSG00000247844, ENSG00000248019, ENSG00000248092, ENSG00000248101, ENSG00000248117, ENSG00000248121, ENSG00000248128, ENSG00000248156, ENSG00000248161, ENSG00000248173, ENSG00000248222, ENSG00000248231, ENSG00000248235, ENSG00000248275, ENSG00000248286, ENSG00000248415, ENSG00000248423, ENSG00000248510, ENSG00000248528, ENSG00000248538, ENSG00000248591, ENSG00000248626
